Organism: Homo sapiens
Source: Probes & Drugs

Targets (5):
- IDO2 (indoleamine 2,3-dioxygenase 2): biochemical pActivity 6.15; cellular pActivity 4.72
- CYP3A4 (cytochrome P450 family 3 subfamily A member 4): biochemical pActivity 4.55
- IDO1 (indoleamine 2,3-dioxygenase 1): inhibitor; biochemical pActivity 7.18; cellular pActivity 7.89; drug target
- CYP2C9 (cytochrome P450 family 2 subfamily C member 9): biochemical pActivity 5.11
- TDO2 (tryptophan 2,3-dioxygenase): biochemical pActivity 4.72; cellular pActivity 5.78

Compound: EPACADOSTAT
